H4C13 (Homo sapiens): relations recorded in curated interaction databases (part 1 of 3)

H4C13 interacts with AAAS (BioGRID) [PMID 30804502]; AAR2 (BioGRID) [PMID 28515276]; AATF (BioGRID) [PMID 30804502, 31363146]; ABCC1 (BioGRID) [PMID 30804502]; ABCF2 (BioGRID) [PMID 30804502]; ABRAXAS1 (BioGRID) [PMID 30804502]; ACACB (IntAct/BioGRID) [PMID 28514442]; ACD (BioGRID) [PMID 30804502]; ACE (IntAct) [PMID 24502978]; ACE2 (BioGRID) [PMID 36057605]; ACIN1 (BioGRID) [PMID 30804502]; ACOT7 (IntAct) [PMID 24502978]; ACSBG1 (IntAct) [PMID 24502978]; ACSL3 (BioGRID) [PMID 30804502]; ACTA1 (BioGRID) [PMID 30804502]; ACTB (BioGRID) [PMID 30804502]; ACTG1 (BioGRID) [PMID 23160995, 30804502]; ACTL6A (BioGRID) [PMID 30804502]; ACTL8 (BioGRID) [PMID 30804502]; ACTN2 (IntAct/BioGRID) [PMID 25910212]; ACTR5 (IntAct/BioGRID) [PMID 27248496, 29643506, 30804502]; ACTR6 (BioGRID) [PMID 30804502]; ACTR8 (BioGRID) [PMID 27248496, 30804502]; ADAR (BioGRID) [PMID 30804502]; ADIPOQ (BIND) [PMID 15688037].
H4C13 interacts with ADNP (BioGRID) [PMID 30804502]; AFG1L (BIND) [PMID 15688035]; AFG2A (BioGRID) [PMID 30804502]; AFG2B (BioGRID) [PMID 30804502]; AFG3L2 (BioGRID) [PMID 30804502]; AGPAT2 (BioGRID) [PMID 30804502]; AGR2 (BioGRID) [PMID 30575818]; AHCTF1 (BioGRID) [PMID 30804502]; AHCYL1 (BioGRID) [PMID 35831314]; AHDC1 (BioGRID) [PMID 30804502]; AHNAK (BioGRID) [PMID 27248496, 30804502]; AHSA1 (IntAct) [PMID 24502978]; AIMP1 (BioGRID) [PMID 27248496]; AIMP2 (BioGRID) [PMID 30804502]; AKAP12 (BIND) [PMID 15688035]; AKAP8 (BioGRID) [PMID 30804502]; AKTIP (BioGRID) [PMID 27512140]; ALDH8A1 (BIND) [PMID 15688035]; ALYREF (BioGRID) [PMID 30804502]; ANAPC1 (BioGRID) [PMID 27248496, 30804502]; ANAPC10 (BioGRID) [PMID 30804502]; ANAPC15 (BioGRID) [PMID 30804502]; ANAPC16 (BioGRID) [PMID 30804502]; ANAPC2 (BioGRID) [PMID 30804502]; ANAPC5 (BioGRID) [PMID 30804502].
H4C13 interacts with ANAPC7 (BioGRID) [PMID 27248496, 30804502]; ANKRD11 (BioGRID) [PMID 30804502]; ANLN (BioGRID) [PMID 31586073]; ANP32A (BioGRID) [PMID 11163245, 15136563]; ANP32B (BioGRID) [PMID 18039846]; ANP32E (IntAct/BioGRID) [PMID 24463511, 27248496]; ANXA2 (BioGRID) [PMID 30804502]; AP2A1 (BioGRID) [PMID 30804502]; AP3B1 (BioGRID) [PMID 27248496]; APOBEC3C (BioGRID) [PMID 27248496]; APP (BioGRID) [PMID 21832049]; APTX (BioGRID) [PMID 30804502]; AR (BioGRID) [PMID 32814769]; ARAF (BioGRID) [PMID 29777862]; ARFIP1 (BioGRID) [PMID 22863883]; ARGLU1 (BioGRID) [PMID 30804502]; ARHGAP11A (BioGRID) [PMID 30804502]; ARHGAP24 (BioGRID) [PMID 36168627]; ARID1A (BioGRID) [PMID 27248496, 30804502]; ARID2 (BioGRID) [PMID 27248496]; ARID4A (BioGRID) [PMID 22247551, 30804502]; ARID4B (BioGRID) [PMID 30804502]; ARID5B (BioGRID) [PMID 30804502]; ARIH2 (BioGRID) [PMID 31253590]; ARL2 (BioGRID) [PMID 35844135].
H4C13 interacts with ARL6IP4 (BioGRID) [PMID 30804502]; ARL6IP6 (BioGRID) [PMID 30804502]; ARMC12 (BioGRID) [PMID 30026490]; ARNT (BioGRID) [PMID 30804502]; ARPC4 (BIND) [PMID 15688037]; ARRB1 (IntAct/BioGRID) [PMID 17620599]; ASB16 (BioGRID) [PMID 24337577]; ASB9 (BioGRID) [PMID 24337577]; ASF1A (BIND/IntAct/DIP/BioGRID) [PMID 15664198, 19862764, 20393127, 21724829, 22407294, 23075851 and 8 more]; ASF1B (IntAct/DIP/BioGRID) [PMID 20953179, 23075851, 24981860, 26167883, 28514442, 33961781 and 1 more]; ASH2L (BioGRID) [PMID 27248496, 30804502]; ASPH (BioGRID) [PMID 30804502]; ASXL1 (BioGRID) [PMID 36180891]; ASXL2 (BioGRID) [PMID 11742995, 17925393, 23431171, 26625199, 30804502, 36180891]; ASXL3 (BioGRID) [PMID 36180891]; ATAD2 (IntAct/BioGRID) [PMID 20855524, 24502978]; ATAD3A (BioGRID) [PMID 30804502]; ATAD5 (BioGRID) [PMID 27248496, 30804502]; ATF1 (BioGRID) [PMID 25192599, 30804502]; ATF2 (BioGRID) [PMID 30804502]; ATF3 (BioGRID) [PMID 30804502]; ATF7 (BioGRID) [PMID 30804502]; ATG5 (BioGRID) [PMID 33024031]; ATOH1 (IntAct) [PMID 25490446]; ATP1A1 (BioGRID) [PMID 27248496].
H4C13 interacts with ATP1A2 (IntAct/BioGRID) [PMID 28514442]; ATP1A4 (IntAct/BioGRID) [PMID 28514442]; ATP2A1 (IntAct/BioGRID) [PMID 28514442]; ATP2A2 (BioGRID) [PMID 30804502]; ATP5F1A (BioGRID) [PMID 30804502]; ATP5F1B (BioGRID) [PMID 30804502]; ATP5F1C (BioGRID) [PMID 30804502]; ATP5F1D (BioGRID) [PMID 30804502]; ATP5PD (BioGRID) [PMID 30804502]; ATP5PF (BioGRID) [PMID 30804502]; ATP5PO (BIND/BioGRID) [PMID 15345777, 30804502]; ATR (BioGRID) [PMID 30804502]; ATRX (IntAct/BioGRID) [PMID 23329831, 28514442, 30804502, 33961781]; ATXN7L2 (BioGRID) [PMID 30804502]; ATXN7L3 (BioGRID) [PMID 30804502]; AUP1 (BioGRID) [PMID 30804502]; AURKA (BioGRID) [PMID 30804502]; AURKB (BioGRID) [PMID 31586073]; BABAM1 (BioGRID) [PMID 30804502]; BABAM2 (BioGRID) [PMID 30804502]; BACH1 (BioGRID) [PMID 30804502]; BAG1 (BioGRID) [PMID 34428256]; BAG2 (BioGRID) [PMID 30804502]; BAGE3 (BIND) [PMID 15345777]; BANF1 (BioGRID) [PMID 30804502].
H4C13 interacts with BANP (BioGRID) [PMID 30804502]; BAP1 (BioGRID) [PMID 30804502, 35446349]; BARD1 (BioGRID) [PMID 30804502]; BASP1 (BioGRID) [PMID 27248496]; BAZ1A (BioGRID) [PMID 25533843, 27248496, 30804502]; BAZ1B (BioGRID) [PMID 30804502]; BAZ2A (BioGRID) [PMID 16085498, 30804502]; BAZ2B (BioGRID) [PMID 30804502]; BBX (BioGRID) [PMID 30804502]; BCAS2 (BioGRID) [PMID 30804502]; BCLAF1 (BioGRID) [PMID 30804502]; BCOR (BioGRID) [PMID 30804502]; BCORL1 (BioGRID) [PMID 30804502]; BEND3 (BioGRID) [PMID 30804502]; BHLHE40 (BioGRID) [PMID 30804502]; BIRC3 (BioGRID) [PMID 30948266]; BLM (BioGRID) [PMID 30804502]; BMAL1 (BioGRID) [PMID 30804502]; BMI1 (IntAct/BioGRID) [PMID 20601937, 24457600]; BPTF (IntAct/BioGRID) [PMID 21596426, 30804502]; BRCA1 (IntAct/BioGRID) [PMID 16628214, 30804502]; BRCC3 (BioGRID) [PMID 30804502]; BRD2 (BIND/IntAct/BioGRID) [PMID 14731392, 15688035, 17148447, 19766566, 20709061, 27248496 and 2 more]; BRD3 (BioGRID) [PMID 27248496, 30554943, 30804502]; BRD4 (IntAct/DIP/BioGRID) [PMID 12840145, 18500820, 19766566, 24361270, 24525235, 27248496 and 4 more].
H4C13 interacts with BRD7 (IntAct/BioGRID) [PMID 12489984, 27248496]; BRD8 (IntAct/BioGRID) [PMID 24463511, 30804502]; BRIX1 (BioGRID) [PMID 30804502]; BRMS1 (BioGRID) [PMID 30804502]; BRMS1L (BioGRID) [PMID 27248496, 30804502]; BRPF1 (IntAct) [PMID 25281266]; BRWD1 (BIND) [PMID 15345777]; BRWD3 (BioGRID) [PMID 31753913]; BTF3 (BioGRID) [PMID 33644029]; BTRC (BioGRID) [PMID 36199071]; BUB3 (BioGRID) [PMID 30804502]; BUD31 (BioGRID) [PMID 30804502]; C12orf43 (BioGRID) [PMID 30804502]; C14orf93 (BioGRID) [PMID 30804502]; C16orf87 (BioGRID) [PMID 30804502]; C17orf49 (BioGRID) [PMID 30804502]; C19orf53 (BioGRID) [PMID 30804502]; C1orf174 (BioGRID) [PMID 30804502]; C7orf50 (BioGRID) [PMID 30804502]; CABIN1 (BioGRID) [PMID 30804502]; CACNB3 (BIND) [PMID 15616580]; CACTIN (BioGRID) [PMID 30804502]; CAGE1 (BIND) [PMID 15688035]; CALM1 (BioGRID) [PMID 27248496, 30804502]; CALM2 (BioGRID) [PMID 27248496, 30804502].
H4C13 interacts with CALM3 (BioGRID) [PMID 27248496, 30804502]; CALR (BioGRID) [PMID 35831314]; CAMK2A (IntAct/BioGRID) [PMID 31980649]; CAMK2D (BioGRID) [PMID 27248496]; CAND1 (BioGRID) [PMID 21145461]; CARS1 (BioGRID) [PMID 22863883]; CASP8AP2 (BioGRID) [PMID 30804502]; CASZ1 (BioGRID) [PMID 30804502]; CBL (BioGRID) [PMID 36470425]; CBLL1 (BioGRID) [PMID 30804502]; CBX1 (IntAct/BioGRID) [PMID 21888893, 24981860, 27248496]; CBX2 (IntAct/BioGRID) [PMID 21282530]; CBX3 (IntAct/DIP/BioGRID) [PMID 14578449, 21531907, 21888893, 24981860, 27248496, 30804502]; CBX4 (BioGRID) [PMID 21282530, 30804502]; CBX5 (IntAct/DIP/BioGRID) [PMID 11336697, 15306854, 18404153, 21531907, 21888893, 24981860 and 3 more]; CBX6 (IntAct) [PMID 21282530]; CBX7 (BioGRID) [PMID 16537902]; CBX8 (IntAct/DIP/BioGRID) [PMID 21282530, 21531907, 30804502]; CCAR1 (BioGRID) [PMID 30804502]; CCAT1 (BioGRID) [PMID 34431227]; CCDC12 (BioGRID) [PMID 30804502]; CCDC14 (BIND) [PMID 15688037]; CCDC8 (BioGRID) [PMID 24711643]; CCDC86 (BioGRID) [PMID 27248496, 30804502]; CCN2 (BIND) [PMID 15688035].
H4C13 interacts with CCNA2 (BIND) [PMID 15616580]; CCNB2 (BioGRID) [PMID 30804502]; CCND2 (BIND) [PMID 15616580]; CCNF (BioGRID) [PMID 33729478, 36114006]; CCT2 (BioGRID) [PMID 27248496]; CD247 (IntAct) [PMID 24502978]; CD2BP2 (BioGRID) [PMID 30804502]; CDAN1 (BioGRID) [PMID 24981860]; CDC16 (BioGRID) [PMID 27248496, 30804502]; CDC23 (BioGRID) [PMID 27248496, 30804502]; CDC26 (BioGRID) [PMID 30804502]; CDC27 (BioGRID) [PMID 30804502]; CDC40 (BioGRID) [PMID 30804502]; CDC5L (BioGRID) [PMID 30804502]; CDC6 (BioGRID) [PMID 30804502]; CDC73 (BioGRID) [PMID 30804502]; CDCA2 (BioGRID) [PMID 30804502]; CDCA3 (BIND) [PMID 15616580]; CDCA5 (BioGRID) [PMID 30804502]; CDCA7L (BioGRID) [PMID 30804502]; CDK1 (BioGRID) [PMID 21840486]; CDK13 (BioGRID) [PMID 30804502]; CDK2 (BioGRID) [PMID 21840486]; CDK2AP1 (BioGRID) [PMID 30804502]; CDK4 (BIND) [PMID 15616580].
H4C13 interacts with CDK5RAP2 (BioGRID) [PMID 29162697]; CDK7 (BioGRID) [PMID 36042349]; CDK9 (BioGRID) [PMID 26209609]; CDKAL1 (BioGRID) [PMID 30804502]; CDKN1A (BIND) [PMID 15688035, 15710329, 15765097]; CDKN1B (BIND) [PMID 15616580]; CDY2A (IntAct/BioGRID) [PMID 24981860]; CDY2B (IntAct/BioGRID) [PMID 24981860]; CDYL (BioGRID) [PMID 30804502]; CEBPA (BioGRID) [PMID 30804502]; CEBPB (BioGRID) [PMID 30804502]; CEBPD (BioGRID) [PMID 30804502]; CEBPG (BioGRID) [PMID 30804502]; CEBPZ (BioGRID) [PMID 30804502]; CELF1 (BioGRID) [PMID 27248496, 30804502]; CENPA (IntAct/DIP/BioGRID) [PMID 15009096, 16622419, 19410544, 20080577, 20739937, 21478274 and 5 more]; CENPE (BIND) [PMID 15616580]; CENPF (BioGRID) [PMID 30804502]; CENPQ (IntAct/BioGRID) [PMID 26496610]; CENPS (BioGRID) [PMID 30804502]; CENPV (BioGRID) [PMID 30804502]; CENPX (BioGRID) [PMID 30804502]; CEP250 (BioGRID) [PMID 23443559]; CEP290 (BioGRID) [PMID 30804502]; CEP57 (BioGRID) [PMID 23443559].
H4C13 interacts with CERS2 (BioGRID) [PMID 30804502]; CETN2 (BioGRID) [PMID 27248496, 30804502]; CFAP298 (BIND) [PMID 15345777]; CFAP300 (IntAct/BioGRID) [PMID 30021884]; CFLAR (IntAct) [PMID 24502978]; CFTR (IntAct) [PMID 29924966, 36012204]; CGAS (BIND) [PMID 15688035]; CHAF1A (IntAct/BioGRID) [PMID 21724829, 22228774, 24981860, 28514442, 30804502, 33961781 and 1 more]; CHAF1B (IntAct/BioGRID) [PMID 21724829, 24981860, 28514442, 30804502, 33961781, 35831314]; CHAMP1 (IntAct/BioGRID) [PMID 24981860, 27248496, 30804502]; CHCHD1 (BioGRID) [PMID 32877691]; CHD1L (BioGRID) [PMID 30804502]; CHD2 (BioGRID) [PMID 30804502]; CHD3 (BioGRID) [PMID 27248496, 28977666, 30804502]; CHD4 (BioGRID) [PMID 28977666, 30804502, 32251276, 32744500]; CHD6 (BioGRID) [PMID 30804502]; CHD7 (BioGRID) [PMID 27248496, 30804502]; CHD8 (BioGRID) [PMID 27248496]; CHD9 (BioGRID) [PMID 27248496]; CHERP (BioGRID) [PMID 30804502]; CHMP4B (BioGRID) [PMID 31586073]; CHRAC1 (BioGRID) [PMID 30804502]; CHTOP (BioGRID) [PMID 30804502]; CIC (BioGRID) [PMID 29844126, 30804502]; CIITA (BIND) [PMID 15502823].
H4C13 interacts with CIT (BioGRID) [PMID 31586073]; CITED2 (BIND) [PMID 15688035]; CIZ1 (BioGRID) [PMID 30804502]; CKAP2 (BioGRID) [PMID 30804502]; CKAP4 (BioGRID) [PMID 30804502, 34079125]; CKAP5 (BioGRID) [PMID 30804502]; CLASP2 (BIND) [PMID 15688037]; CLASRP (BioGRID) [PMID 30804502]; CLN6 (BioGRID) [PMID 30804502]; CLOCK (BioGRID) [PMID 30804502]; CLU (BIND) [PMID 15765097]; CMAS (BioGRID) [PMID 30804502]; CMTR1 (BioGRID) [PMID 30320910]; CNGB3 (BIND) [PMID 15765097]; CNOT1 (BioGRID) [PMID 27248496]; CNR1 (BIND) [PMID 15688035]; COIL (BioGRID) [PMID 30804502]; COL23A1 (IntAct/BioGRID) [PMID 30021884]; COPA (BioGRID) [PMID 30804502]; COPB1 (BioGRID) [PMID 27248496]; COPE (BioGRID) [PMID 27248496]; COPRS (IntAct/BioGRID) [PMID 18404153]; COPS2 (BioGRID) [PMID 17339334]; COPS5 (BioGRID) [PMID 21145461]; COX5A (BioGRID) [PMID 30804502].
H4C13 interacts with CPSF1 (BioGRID) [PMID 30804502]; CPSF2 (BioGRID) [PMID 27248496, 30804502]; CPSF3 (BioGRID) [PMID 30804502]; CPSF4 (BioGRID) [PMID 30804502]; CPSF7 (BioGRID) [PMID 30804502]; CPT1A (BioGRID) [PMID 30804502]; CRB2 (BioGRID) [PMID 17190600]; CREB1 (BioGRID) [PMID 30804502]; CREB3L2 (BioGRID) [PMID 30804502]; CREBBP (IntAct/DIP/BioGRID) [PMID 10097092, 11163245, 12566391, 12665567, 14720327, 15005629 and 4 more]; CREM (BioGRID) [PMID 30804502]; CRY1 (IntAct) [PMID 23133559]; CRYZL1 (BIND) [PMID 15345777]; CSE1L (BioGRID) [PMID 27248496]; CSTF2 (BioGRID) [PMID 30804502]; CTAG2 (BIND) [PMID 15765097]; CTBP1 (IntAct) [PMID 31041561]; CTCF (BioGRID) [PMID 30804502]; CTDP1 (BioGRID) [PMID 35831314]; CTDSPL (BIND) [PMID 15688037]; CTDSPL2 (BioGRID) [PMID 30804502]; CTNNB1 (BioGRID) [PMID 27684187]; CTNNBL1 (BioGRID) [PMID 21385873]; CTR9 (BioGRID) [PMID 30804502]; CUL1 (BioGRID) [PMID 22863883, 30804502].
H4C13 interacts with CUL2 (BioGRID) [PMID 21145461]; CUL3 (BioGRID) [PMID 21145461, 35563538]; CUL4A (BioGRID) [PMID 30804502]; CUL4B (BioGRID) [PMID 28225217]; CUL5 (BioGRID) [PMID 21145461]; CUL7 (BioGRID) [PMID 24711643]; CUL9 (BioGRID) [PMID 33705438]; CUX1 (BioGRID) [PMID 27248496, 30804502]; CWC15 (BioGRID) [PMID 30804502]; CXCL10 (BIND) [PMID 15616580]; CXCL8 (BIND) [PMID 15616580]; CXXC1 (BioGRID) [PMID 18082152, 30804502]; CXXC5 (BioGRID) [PMID 30804502]; CYLD (BioGRID) [PMID 27591049]; CYP17A1 (IntAct) [PMID 22927646]; DAG1 (IntAct) [PMID 30914516]; DAXX (IntAct/DIP/BioGRID) [PMID 12140263, 19862764, 21724829, 23075851, 23142979, 24981860 and 6 more]; DBN1 (BioGRID) [PMID 27248496]; DCLRE1A (BioGRID) [PMID 30804502]; DCLRE1B (BioGRID) [PMID 30804502]; DCN (BIND) [PMID 15616580]; DCTN1 (BioGRID) [PMID 27248496]; DDA1 (BioGRID) [PMID 37689310]; DDB1 (IntAct/BioGRID) [PMID 27248496, 30804502, 31142837]; DDB2 (IntAct/BioGRID) [PMID 27248496, 30804502, 31142837].
H4C13 interacts with DDOST (BioGRID) [PMID 30804502]; DDRGK1 (BioGRID) [PMID 32807901]; DDX1 (BioGRID) [PMID 27248496]; DDX11 (BIND) [PMID 15616580]; DDX17 (BioGRID) [PMID 30804502]; DDX18 (BioGRID) [PMID 30804502]; DDX21 (BioGRID) [PMID 30804502]; DDX23 (BioGRID) [PMID 30804502]; DDX24 (BioGRID) [PMID 27248496, 30804502, 35864588]; DDX39B (BioGRID) [PMID 30804502]; DDX3X (IntAct/BioGRID) [PMID 22810585, 30804502]; DDX41 (BioGRID) [PMID 30804502]; DDX42 (BioGRID) [PMID 30804502]; DDX46 (BioGRID) [PMID 30804502]; DDX47 (BioGRID) [PMID 30804502]; DDX5 (BioGRID) [PMID 30804502]; DDX50 (BioGRID) [PMID 30804502]; DDX51 (BioGRID) [PMID 30804502]; DDX52 (BioGRID) [PMID 27248496, 30804502]; DDX54 (BioGRID) [PMID 30804502]; DDX56 (BioGRID) [PMID 30804502]; DEAF1 (BioGRID) [PMID 30804502]; DEK (IntAct/BioGRID) [PMID 12140263, 16696975, 30804502]; DENND3 (IntAct/BioGRID) [PMID 30021884]; DENND6A (BioGRID) [PMID 34079125].
H4C13 interacts with DENR (BioGRID) [PMID 27248496]; DERL1 (BioGRID) [PMID 28137758, 30804502]; DHCR24 (BioGRID) [PMID 30804502]; DHFR2 (BioGRID) [PMID 34079125]; DHX15 (BioGRID) [PMID 30804502]; DHX33 (BioGRID) [PMID 30804502]; DHX38 (BioGRID) [PMID 30804502]; DHX8 (BioGRID) [PMID 30804502]; DHX9 (IntAct/BioGRID) [PMID 24502978, 27248496, 30804502]; DIDO1 (BioGRID) [PMID 30804502]; DKC1 (BioGRID) [PMID 27248496, 30804502]; DLGAP5 (BioGRID) [PMID 30804502]; DMAP1 (IntAct/BioGRID) [PMID 24463511, 30804502]; DNAJA1 (BioGRID) [PMID 27248496, 30804502]; DNAJA2 (IntAct/BioGRID) [PMID 19862764, 27248496, 30804502]; DNAJA3 (BioGRID) [PMID 30804502]; DNAJC1 (BioGRID) [PMID 30804502]; DNAJC19 (BioGRID) [PMID 30804502]; DNAJC28 (BIND) [PMID 15345777]; DNAJC9 (BioGRID) [PMID 19862764, 27248496, 30804502, 33957083, 35271311]; DNASE1L3 (IntAct) [PMID 24502978]; DNHD1 (IntAct) [PMID 24502978]; DNM2 (BioGRID) [PMID 27248496]; DNMT1 (IntAct/BioGRID) [PMID 30021884, 30804502]; DNMT3L (BioGRID) [PMID 17687327].
H4C13 interacts with DNTTIP1 (BioGRID) [PMID 30804502]; DNTTIP2 (BioGRID) [PMID 12786946, 30804502]; DOCK5 (BioGRID) [PMID 30804502]; DPF2 (BioGRID) [PMID 28533407, 29429572]; DPF3 (IntAct) [PMID 18765789]; DPM1 (BioGRID) [PMID 30804502]; DPY30 (BioGRID) [PMID 27248496, 30804502]; DR1 (BioGRID) [PMID 30804502]; DSCAM (BIND) [PMID 15345777]; DSP (BioGRID) [PMID 30804502]; DST (BioGRID) [PMID 30804502]; DTX2 (IntAct/BioGRID) [PMID 30021884]; DTX3L (BioGRID) [PMID 19818714]; DYNC1I2 (BioGRID) [PMID 27248496]; DYNLL1 (BioGRID) [PMID 30804502]; DYRK1A (BioGRID) [PMID 10644696]; E2F6 (BioGRID) [PMID 30804502]; E4F1 (BioGRID) [PMID 30804502]; EBAG9 (BIND) [PMID 15765097]; EBNA1BP2 (BioGRID) [PMID 30804502]; ECT2 (BioGRID) [PMID 31586073]; EDC4 (BioGRID) [PMID 27248496]; EEA1 (BioGRID) [PMID 27248496]; EED (BioGRID) [PMID 24457600, 30804502]; EEF1A1 (BIND) [PMID 15688035].
H4C13 interacts with EEF1E1 (BioGRID) [PMID 30804502]; EEF1G (IntAct) [PMID 24502978]; EFTUD2 (BioGRID) [PMID 28515276, 30804502]; EGFR (IntAct) [PMID 24189400]; EHMT1 (BioGRID) [PMID 30804502, 33961781]; EHMT2 (BioGRID) [PMID 30804502, 33961781]; EI24 (BioGRID) [PMID 30804502]; EID1 (BioGRID) [PMID 11964378]; EIF3E (BioGRID) [PMID 27248496]; EIF3L (BioGRID) [PMID 35831314]; EIF4A3 (IntAct/BioGRID) [PMID 23084401, 27248496, 30804502]; EIF4B (BioGRID) [PMID 29228324]; EIF4G2 (BioGRID) [PMID 30804502]; EIF5A (IntAct) [PMID 24502978]; EIF6 (BioGRID) [PMID 30804502]; ELAVL1 (BioGRID) [PMID 30804502]; ELF2 (BioGRID) [PMID 30804502]; ELF4 (BioGRID) [PMID 30804502]; ELK4 (IntAct/BioGRID) [PMID 31980649]; ELOB (BioGRID) [PMID 30804502]; ELOC (BioGRID) [PMID 30804502]; ELOVL1 (BioGRID) [PMID 30804502]; ELP3 (BioGRID) [PMID 11818576]; EMD (BioGRID) [PMID 30804502]; EME1 (BioGRID) [PMID 30804502].
H4C13 interacts with EMSY (BioGRID) [PMID 30804502]; EMX2 (IntAct/BioGRID) [PMID 30021884]; ENO2 (BIND) [PMID 15616580]; ENPP2 (BIND) [PMID 15765097]; ENY2 (BioGRID) [PMID 30804502]; EP300 (BIND/BioGRID) [PMID 8945521, 10607594, 11163245, 11689053, 11689448, 11691934 and 33 more]; EP400 (IntAct/BioGRID) [PMID 24463511, 27248496, 30804502]; EPB41L2 (BioGRID) [PMID 27248496]; EPC1 (IntAct/BioGRID) [PMID 24463511, 30804502]; EPC2 (IntAct/BioGRID) [PMID 24463511, 30804502]; EPHA3 (BIND) [PMID 15688037]; EPN1 (BioGRID) [PMID 35271311]; EPOP (BioGRID) [PMID 30804502]; EPPK1 (BioGRID) [PMID 27248496]; EPRS1 (BioGRID) [PMID 27248496, 30804502]; EPS15 (BioGRID) [PMID 19380743]; ERC1 (BIND) [PMID 15616580]; ERCC6 (BioGRID) [PMID 11003660]; ERF (BioGRID) [PMID 30804502]; ERH (BioGRID) [PMID 27248496, 30804502]; ESCO1 (BioGRID) [PMID 30804502]; ESR2 (IntAct/BioGRID) [PMID 21182203, 21951318]; ESYT2 (BioGRID) [PMID 30804502]; ETAA1 (IntAct/BioGRID) [PMID 26496610]; EVA1C (BIND) [PMID 15345777].
H4C13 interacts with EWSR1 (IntAct/BioGRID) [PMID 24502978, 30804502]; EXO1 (BioGRID) [PMID 30804502, 32966758]; EXOC2 (BioGRID) [PMID 27248496]; EXOC3 (BioGRID) [PMID 27248496]; EXOC4 (BioGRID) [PMID 27248496]; EXOC7 (BioGRID) [PMID 27248496]; EXOSC1 (BioGRID) [PMID 30804502]; EXOSC10 (BioGRID) [PMID 30804502]; EXOSC2 (BioGRID) [PMID 30804502]; EXOSC3 (BioGRID) [PMID 30804502]; EXOSC4 (BioGRID) [PMID 30804502]; EXOSC6 (BioGRID) [PMID 30804502]; EXT1 (BIND) [PMID 15765097]; EYA4 (BioGRID) [PMID 30804502]; EZH2 (BioGRID) [PMID 24457600, 27248496, 30804502, 36517590]; EZR (BIND) [PMID 15688035]; FA2H (BioGRID) [PMID 30804502]; FAAP24 (BioGRID) [PMID 30804502]; FADS1 (BioGRID) [PMID 30804502]; FAF1 (BioGRID) [PMID 22863883]; FANCA (BioGRID) [PMID 30804502]; FANCD2 (BioGRID) [PMID 22828868, 31180492]; FANCM (BioGRID) [PMID 30804502]; FAU (BioGRID) [PMID 30804502]; FBL (BioGRID) [PMID 27248496, 30804502].
H4C13 interacts with FBP1 (BioGRID) [PMID 32041737]; FBXL6 (BioGRID) [PMID 30804502]; FBXO11 (BioGRID) [PMID 30804502]; FBXO28 (BioGRID) [PMID 30804502]; FBXO6 (BioGRID) [PMID 22268729]; FBXO8 (BIND) [PMID 15616580]; FBXW7 (BioGRID) [PMID 33658012]; FEN1 (DIP) [PMID 26751069]; FGF2 (BIND) [PMID 15616580]; FGFR1 (BIND) [PMID 15765097]; FH (IntAct/DIP/BioGRID) [PMID 26237645]; FHIT (BIND) [PMID 15688037]; FHL2 (BioGRID) [PMID 30804502]; FIP1L1 (BioGRID) [PMID 30804502]; FIZ1 (BioGRID) [PMID 30804502]; FKBP11 (BioGRID) [PMID 30804502]; FKBP14 (IntAct/BioGRID) [PMID 19862764]; FLYWCH1 (BioGRID) [PMID 30804502]; FMR1 (BioGRID) [PMID 30804502]; FN1 (BioGRID) [PMID 19738201]; FNBP4 (BioGRID) [PMID 30804502]; FNDC3A (BioGRID) [PMID 32963011]; FOLR1 (BioGRID) [PMID 34185411]; FOS (BioGRID) [PMID 30804502]; FOSL1 (BioGRID) [PMID 30804502].
H4C13 interacts with FOSL2 (BioGRID) [PMID 30804502]; FOXC1 (BioGRID) [PMID 30804502]; FOXK1 (BioGRID) [PMID 30804502]; FOXK2 (BioGRID) [PMID 30804502]; FOXL2 (BioGRID) [PMID 30804502]; FOXO1 (BioGRID) [PMID 36964488]; FOXO3 (BIND) [PMID 15688035]; FOXP4 (BIND) [PMID 15688035]; FRG1 (BioGRID) [PMID 30804502]; FTSJ3 (BioGRID) [PMID 30804502]; FUBP3 (BioGRID) [PMID 30804502]; FUS (IntAct/BioGRID) [PMID 25192599, 27460707, 30804502]; FYTTD1 (BioGRID) [PMID 30804502]; G2E3 (BioGRID) [PMID 30804502]; GABARAP (IntAct) [PMID 20562859]; GABARAPL1 (IntAct) [PMID 20562859]; GABARAPL2 (IntAct) [PMID 20562859]; GAP43 (BIND/BioGRID) [PMID 15688037, 33961781]; GAPDH (BIND/IntAct) [PMID 15616580, 25417112]; GAR1 (BioGRID) [PMID 30804502]; GARS1 (BioGRID) [PMID 22863883]; GART (BIND) [PMID 15345777]; GATA2 (BioGRID) [PMID 30804502]; GATA6 (BioGRID) [PMID 30804502]; GATAD1 (BioGRID) [PMID 30804502].
H4C13 interacts with GATAD2A (BioGRID) [PMID 16415179, 30804502]; GATAD2B (BioGRID) [PMID 16415179, 30804502]; GCG (BioGRID) [PMID 30713523]; GET1 (BIND) [PMID 15345777]; GFPT1 (BioGRID) [PMID 22863883]; GJA1 (BIND) [PMID 15688035]; GJB1 (BIND) [PMID 15616580]; GLDC (BioGRID) [PMID 34244482]; GLI1 (IntAct) [PMID 25490446]; GLYR1 (BioGRID) [PMID 30804502]; GNAS (BioGRID) [PMID 33961781]; GNB2 (BioGRID) [PMID 23326349]; GNL3 (BioGRID) [PMID 30804502]; GOSR1 (BioGRID) [PMID 30804502]; GPATCH1 (BioGRID) [PMID 30804502]; GPATCH4 (BioGRID) [PMID 30804502]; GPATCH8 (BioGRID) [PMID 30804502]; GPS2 (BioGRID) [PMID 30804502]; GRB2 (IntAct/BioGRID) [PMID 12577067, 19380743, 31980649]; GRWD1 (BioGRID) [PMID 30804502]; GSG1 (BIND) [PMID 15616580]; GSK3A (IntAct/BioGRID) [PMID 30824926]; GSK3B (IntAct/BioGRID) [PMID 30824926]; GSTP1 (BIND) [PMID 15765097]; GTF2E2 (BIND) [PMID 15765097].
H4C13 interacts with GTF2I (BioGRID) [PMID 27248496, 30804502]; GTF2IRD1 (BioGRID) [PMID 30804502]; GTF3C1 (BioGRID) [PMID 27248496, 30804502]; GTF3C2 (BioGRID) [PMID 30804502]; GTF3C3 (BioGRID) [PMID 27248496]; GTF3C4 (BioGRID) [PMID 27248496, 30804502]; GTF3C5 (BioGRID) [PMID 30804502]; GTPBP4 (BioGRID) [PMID 30804502]; H1-0 (BioGRID) [PMID 30804502, 35271311]; H1-1 (IntAct/BioGRID) [PMID 30021884]; H1-10 (BioGRID) [PMID 30804502]; H1-2 (IntAct/BioGRID) [PMID 27248496, 30021884, 30804502]; H1-4 (IntAct/BioGRID) [PMID 17540172, 30804502]; H1-5 (IntAct/BioGRID) [PMID 30021884, 30804502]; H1-6 (BioGRID) [PMID 30804502]; H2AC1 (IntAct) [PMID 27992841]; H2AC11 (IntAct/BioGRID) [PMID 24463511, 33961781]; H2AC12 (IntAct/DIP) [PMID 26237645, 30021884]; H2AC13 (IntAct/BioGRID) [PMID 24463511, 33961781]; H2AC14 (IntAct/BioGRID) [PMID 30021884]; H2AC15 (IntAct/BioGRID) [PMID 24463511, 33961781]; H2AC16 (IntAct/BioGRID) [PMID 24463511, 33961781]; H2AC17 (IntAct/BioGRID) [PMID 24463511, 33961781]; H2AC18 (BioGRID) [PMID 27248496]; H2AC19 (BioGRID) [PMID 27248496].
H4C13 interacts with H2AC20 (BioGRID) [PMID 8598932, 14578449, 22467210, 33961781]; H2AC21 (IntAct/BioGRID) [PMID 27248496, 30021884, 33961781]; H2AC25 (BioGRID) [PMID 30804502]; H2AC4 (IntAct/DIP/BioGRID) [PMID 20498094, 21743476, 27248496, 29643506, 30021884, 30287617 and 3 more]; H2AC6 (BIND) [PMID 15688035]; H2AC7 (IntAct/BioGRID) [PMID 27992841, 30804502]; H2AC8 (IntAct/DIP/BioGRID) [PMID 20498094, 21743476, 27248496, 29643506, 30021884, 30287617 and 3 more]; H2AX (IntAct/BioGRID) [PMID 16522924, 18285460, 20000738, 20224553, 24981860, 26095369 and 5 more]; H2AZ1 (BIND/IntAct/DIP/BioGRID) [PMID 11101893, 22493515, 24463511, 26237645, 27248496, 35271311]; H2AZ2 (IntAct/BioGRID) [PMID 24502978, 30804502]; H2BC1 (IntAct) [PMID 27992841]; H2BC10 (IntAct/DIP/BioGRID) [PMID 24463511, 26237645, 27992841, 34079125]; H2BC11 (BIND/IntAct/DIP/BioGRID) [PMID 15688035, 20498094, 21743476, 24981860, 27248496, 29643506 and 3 more]; H2BC12 (BioGRID) [PMID 27248496, 30804502]; H2BC12L (IntAct/BioGRID) [PMID 30021884]; H2BC13 (BIND/IntAct/BioGRID) [PMID 15688035, 30021884]; H2BC14 (IntAct/BioGRID) [PMID 30021884, 30804502, 35831314]; H2BC15 (BioGRID) [PMID 30804502]; H2BC17 (BioGRID) [PMID 27248496, 33961781]; H2BC18 (IntAct/BioGRID) [PMID 30021884]; H2BC20P (IntAct/BioGRID) [PMID 30021884]; H2BC21 (IntAct/BioGRID) [PMID 14578449, 30021884, 35271311]; H2BC3 (DIP/BioGRID) [PMID 25533843, 26237645, 27248496, 35938192]; H2BC4 (IntAct/DIP/BioGRID) [PMID 24463511, 26237645, 27992841, 34079125]; H2BC5 (IntAct/BioGRID) [PMID 27248496, 30021884, 30804502, 33961781].
H4C13 interacts with H2BC6 (IntAct/DIP/BioGRID) [PMID 24463511, 26237645, 27992841, 34079125]; H2BC7 (IntAct/DIP/BioGRID) [PMID 24463511, 26237645, 27992841, 34079125]; H2BC8 (IntAct/DIP/BioGRID) [PMID 24463511, 26237645, 27992841, 34079125]; H2BC9 (IntAct/BioGRID) [PMID 30021884, 30804502]; H3-3A (IntAct/DIP/BioGRID) [PMID 14718166, 21596426, 21724829, 23075851, 23142979, 24183680 and 8 more]; H3-3B (IntAct/DIP/BioGRID) [PMID 14718166, 21596426, 21724829, 23075851, 23142979, 24183680 and 8 more]; H3-4 (IntAct/DIP/BioGRID) [PMID 20498094, 20953179, 30021884]; H3-7 (BioGRID) [PMID 30021884, 33961781]; H3C1 (IntAct/DIP/BioGRID) [PMID 8598932, 12079350, 14578449, 14718166, 16622419, 18571423 and 25 more]; H3C10 (IntAct/DIP/BioGRID) [PMID 8598932, 12079350, 14578449, 14718166, 16622419, 18571423 and 25 more]; H3C11 (IntAct/DIP/BioGRID) [PMID 8598932, 12079350, 14578449, 14718166, 16622419, 18571423 and 25 more]; H3C12 (IntAct/DIP/BioGRID) [PMID 8598932, 12079350, 14578449, 14718166, 16622419, 18571423 and 25 more]; H3C13 (IntAct/DIP/BioGRID) [PMID 21596426, 23075851, 26167883, 27248496, 29104064, 30021884 and 1 more]; H3C14 (IntAct/DIP/BioGRID) [PMID 21596426, 23075851, 26167883, 27248496, 29104064, 30021884 and 1 more]; H3C15 (IntAct/DIP/BioGRID) [PMID 21596426, 23075851, 26167883, 27248496, 29104064, 30021884 and 1 more]; H3C2 (IntAct/DIP/BioGRID) [PMID 8598932, 12079350, 14578449, 14718166, 16622419, 18571423 and 25 more]; H3C3 (IntAct/DIP/BioGRID) [PMID 8598932, 12079350, 14578449, 14718166, 16622419, 18571423 and 25 more]; H3C4 (IntAct/DIP/BioGRID) [PMID 8598932, 12079350, 14578449, 14718166, 16622419, 18571423 and 25 more]; H3C6 (IntAct/DIP/BioGRID) [PMID 8598932, 12079350, 14578449, 14718166, 16622419, 18571423 and 25 more]; H3C7 (IntAct/DIP/BioGRID) [PMID 8598932, 12079350, 14578449, 14718166, 16622419, 18571423 and 25 more]; H3C8 (IntAct/DIP/BioGRID) [PMID 8598932, 12079350, 14578449, 14718166, 16622419, 18571423 and 25 more]; HADHA (BioGRID) [PMID 27248496, 30804502]; HADHB (BioGRID) [PMID 30804502]; HAT1 (IntAct/DIP/BioGRID) [PMID 9427644, 19862764, 22228774, 22615379, 28514442, 29104064 and 2 more]; HCFC1 (BioGRID) [PMID 30804502].
H4C13 interacts with HCFC2 (BioGRID) [PMID 30804502]; HDAC1 (IntAct/DIP/BioGRID) [PMID 10220385, 14578449, 21531907, 21983900, 24722339, 26496610 and 2 more]; HDAC2 (IntAct/DIP/BioGRID) [PMID 12140263, 12626569, 21531907, 24722339, 30804502, 35271311]; HDAC3 (BioGRID) [PMID 15832170, 24722339, 30804502]; HDAC4 (IntAct) [PMID 10220385]; HDAC5 (IntAct/BioGRID) [PMID 10220385, 21081666]; HDAC6 (IntAct/BioGRID) [PMID 10220385, 21090589, 35676659]; HDAC7 (BIND) [PMID 15616580]; HDAC8 (BioGRID) [PMID 10926844, 21499270]; HDAC9 (BioGRID) [PMID 12590135]; HDGF (IntAct/BioGRID) [PMID 21907836]; HDGFL2 (BioGRID) [PMID 30804502]; HEATR1 (BioGRID) [PMID 30804502]; HELLS (BioGRID) [PMID 30804502]; HELQ (IntAct/BioGRID) [PMID 24981860]; HERPUD1 (BIND) [PMID 15765097]; HERPUD2 (BioGRID) [PMID 20943666]; HES5 (IntAct) [PMID 25490446]; HES7 (BioGRID) [PMID 30804502]; HESX1 (BIND) [PMID 15688037]; HEXIM1 (BioGRID) [PMID 29845934]; HEY1 (BIND) [PMID 15765097]; HIF1A (BioGRID) [PMID 27320910, 30804502]; HIGD1A (BioGRID) [PMID 30804502]; HIRA (BioGRID) [PMID 21724829, 30804502, 33961781].